Organism: Sus scrofa
Source: Gene Ontology annotations
Aspect: biological process
Evidence codes: IEA electronic annotation; ISS sequence or structural similarity

Genes annotated directly (2):
- FOXB1 (forkhead box B1): involved in, IEA
- ID2 (inhibitor of DNA binding 2): involved in, ISS; IEA

GO term: epithelial cell differentiation involved in mammary gland alveolus development
The process in which a relatively unspecialized epithelial cell becomes a more specialized epithelial cell of the mammary gland alveolus.
Identifier: GO:0061030
Parent terms: is a mammary gland epithelial cell differentiation; part of mammary gland alveolus development
